# mesenchymal to epithelial transition involved in metanephric renal vesicle formation

Organism: Homo sapiens
Source: Gene Ontology annotations
Aspect: biological process
Evidence codes: IEA electronic annotation; ISS sequence or structural similarity

A transition where a mesenchymal cell establishes apical/basolateral polarity,forms intercellular adhesive junctions, synthesizes basement membrane components and becomes an epithelial cell that will contribute to the shaping of the metanephric renal vesicle.

Genes annotated directly (1):
- SMO (smoothened, frizzled class receptor): involved in, ISS; IEA

Identifier: GO:0072285
Parent terms: is a mesenchymal to epithelial transition involved in metanephros morphogenesis; part of metanephric renal vesicle formation
